Organism: Macaca mulatta
Source: Gene Ontology annotations
Aspect: biological process
Evidence codes: IEA electronic annotation

Genes annotated directly (1):
- GOT1 (glutamic-oxaloacetic transaminase 1): involved in, IEA

Further genes annotated to more specific terms (64):
- A0A5F7ZUH3
- ABAT (4-aminobutyrate aminotransferase)
- ACLY (ATP citrate lyase)
- ACOT8 (acyl-CoA thioesterase 8)
- ACSF3 (acyl-CoA synthetase family member 3)
- AFMID (arylformamidase)
- ALDH18A1 (aldehyde dehydrogenase 18 family member A1)
- ALDH1L1 (aldehyde dehydrogenase 1 family member L1)
- ALDH1L2 (aldehyde dehydrogenase 1 family member L2)
- ALDH5A1 (aldehyde dehydrogenase 5 family member A1)
- ASPA (aspartoacylase)
- BLOC1S6 (biogenesis of lysosomal organelles complex 1 subunit 6)
- D2HGDH (D-2-hydroxyglutarate dehydrogenase)
- DDO (D-aspartate oxidase)
- DGLUCY (D-glutamate cyclase)
- DHFR (dihydrofolate reductase)
- DLD (dihydrolipoamide dehydrogenase)
- DLST (dihydrolipoamide S-succinyltransferase)
- F6SNN4
- FAHD1 (fumarylacetoacetate hydrolase domain containing 1)
- FH (fumarate hydratase)
- FOLH1 (folate hydrolase 1)
- GAD1 (glutamate decarboxylase 1)
- GAD2 (glutamate decarboxylase 2)
- GCLC (glutamate-cysteine ligase catalytic subunit)
- GCLM (glutamate-cysteine ligase modifier subunit)
- GLS (glutaminase)
- GLUD1 (glutamate dehydrogenase 1)
- GOT1L1 (glutamic-oxaloacetic transaminase 1 like 1)
- GOT2 (glutamic-oxaloacetic transaminase 2)
- GPT2 (glutamic--pyruvic transaminase 2)
- HAAO (3-hydroxyanthranilate 3,4-dioxygenase)
- IDH1 (isocitrate dehydrogenase (NADP(+)) 1)
- KGD4 (alpha-ketoglutarate dehydrogenase subunit 4)
- KMO (kynurenine 3-monooxygenase)
- KYNU (kynureninase)
- L2HGDH (L-2-hydroxyglutarate dehydrogenase)
- LOC704637 (oxaloacetate tautomerase FAHD2A, mitochondrial)
- MDH1 (malate dehydrogenase 1)
- MDH1B (malate dehydrogenase 1B)
- MDH2 (malate dehydrogenase 2)
- ME1 (malic enzyme 1)
- ME3 (malic enzyme 3)
- MTHFD1 (methylenetetrahydrofolate dehydrogenase, cyclohydrolase and formyltetrahydrofolate synthetase 1)
- MTHFD1L (methylenetetrahydrofolate dehydrogenase (NADP+ dependent) 1 like)
- MTHFD2 (methylenetetrahydrofolate dehydrogenase (NADP+ dependent) 2, methenyltetrahydrofolate cyclohydrolase)
- MTHFD2L (methylenetetrahydrofolate dehydrogenase (NADP+ dependent) 2 like)
- MTHFS (methenyltetrahydrofolate synthetase)
- MTRR (5-methyltetrahydrofolate-homocysteine methyltransferase reductase)
- NADSYN1 (NAD synthetase 1)
- NAGS (N-acetylglutamate synthase)
- NIT2 (nitrilase family member 2)
- OGDH (oxoglutarate dehydrogenase)
- PCK1 (phosphoenolpyruvate carboxykinase 1)
- PCK2 (phosphoenolpyruvate carboxykinase 2, mitochondrial)
- PHYH (phytanoyl-CoA 2-hydroxylase)
- PYCR1 (pyrroline-5-carboxylate reductase 1)
- QPRT (quinolinate phosphoribosyltransferase)
- RIMKLA (ribosomal modification protein rimK like family member A)
- SDHA (succinate dehydrogenase complex flavoprotein subunit A)
- SHMT1 (serine hydroxymethyltransferase 1)
- SUCLA2 (succinate-CoA ligase ADP-forming subunit beta)
- SUCLG1 (succinate-CoA ligase GDP/ADP-forming subunit alpha)
- TAT (tyrosine aminotransferase)

GO term: dicarboxylic acid metabolic process
The chemical reactions and pathways involving dicarboxylic acids, any organic acid containing two carboxyl (COOH) groups or anions (COO-).
Identifier: GO:0043648
Synonyms: dicarboxylate metabolic process; dicarboxylate metabolism; dicarboxylic acid metabolism
Parent terms: is a carboxylic acid metabolic process
Child terms with annotated genes: 2-oxoglutarate metabolic process (10); succinate metabolic process (5); fumarate metabolic process (1); oxaloacetate metabolic process (8); malate metabolic process (9); aspartate metabolic process (11); glutamate metabolic process (16); 10-formyltetrahydrofolate metabolic process (4); dicarboxylic acid catabolic process (12); dicarboxylic acid biosynthetic process (11); dihydrofolate metabolic process (2); folic acid metabolic process (9); quinolinate metabolic process (4)
